Transcription factor: Dr1 (down-regulator of transcription 1) (part 2 of 3)
Species: Mus musculus
Database: TFLink, small- and large-scale evidence

Targets, continued:
Ifitm10, Bckdha, Prkar2b, Lgmn, Ahrr, Eed, Kin, Trim68, Entrep1, Tagln2, Dnaaf19, Tspyl2, Akap7, Irf2bp2, Dnmt3a, Zcchc24, Gm10549, Evpl, Orc6, Erbb4, Tent4b, Ddhd1, F8, Sh3pxd2a, Bola2,
Appl1, Nfkbid, Dus2, Ggact, Nme1, Ccl6, Stard6, Rbm6, Zfp532, Adarb1, Snx29, Dbndd1, Rerg, Mif, Ice1, Azin2, Cep104, Chic2, Scube2, Rragd, Tm9sf1, Nup93, Prss16, Plcb3, Abcg8,
Sertad2, Egr1, Nrcam, Tmem259, Thsd1, Mcm8, Pradc1, Snupn, Zfp617, Ppig, Slc25a13, Psma2, Celf6, Gm5617, Tmed3, Larp7, Rrp8, Kif2c, Parvb, Pwwp2a, Efna1, Wdr70, Als2, Ctnna2, Gabre,
Man2a1, Dmgdh, Bdkrb1, Map3k8, Rarb, Efhd2, Arc, Ift46, B4galnt4, Foxk1, Atxn2l, Stt3b, Gchfr, Dnajc1, Slain1, Rad51ap1, Dsg2, Lonrf2, Gls, Retreg2, Llgl2, Fgf9, Slc2a9, Nme4, H2ac18,
Chmp2a, Pxk, Sccpdh, Slc38a12, Gm17571, Stam, Svil, E130114P18Rik, Rasef, Zfp652, Sos2, Il7, Rbm43, Magi2, 4921504E06Rik, Tmem168, Acbd4, Slc4a4, Uqcc5, Spaca4, Chmp2b, Rnf182, Mtf2, Eif4e2, Chpf2,
Rps25, Atp8a1, Tra2b, Top3b, Arhgap11a, E2f8, Ano4, Taok3, Crocc, Acin1, Cplx1, Spata6, Polh, Zdhhc23, Myl2, Klhdc10, Dram2, Man2b2, Otp, Nectin1, Fzr1, Klhl25, Akap8l, Mettl26, Gabrr2,
Slc43a2, Phf5a, Snapc3, Mt2, Bag5, Appl2, Adi1, Tfg, Gipc2, Tent5a, Nup50, Uba52, Znrf1, Rffl, Ipo5, Lyst, Bnip3, Fkbp1b, Abcg2, Wfikkn2, Polr2b, Nfx1, Derl3, Tfrc, Hoxc8,
Alg1, Kcnj10, Fhod1, Lrrfip2, Lama3, Shisa6, Scarb1, Mafb, Defb18, Gdf11, Gdf10, Pmch, Slc25a27, Aff4, Nudt6, Ube2i, Eif2s2, Syce3, Ppp1r3d, Flnc, Zfp207, Hyal1, Galnt3, Ptdss2, Mrpl41,
Gadd45a, Cfap299, Pcgf5, Mgat1, Thap11, Usp48, Mrpl37, Ccdc30, Simc1, Nfkb2, Fam131a, Drc8, Ccdc89, Ap1b1, Syt7, Fgfr1, Cat, Gm5464, Ncoa1, Lrch4, Wdr83os, Cers5, 4930524J08Rik, Cebpb, Socs3,
Dguok, Fubp1, Rec114, Gfra4, Brms1, Iqgap2, H2ac4, Ssbp3, Comtd1, Skap1, Ptges3l, Cdk14, Ncald, Brix1, Mef2a, Lck, Exoc8, Pfn1, Tmem201, Ndfip2, Wnt2b, Rpp40, Acaa1a, Stk11, Hmgcs1,
Hck, Brd9, Ptprb, Usp30, Polr3f, Frmd6, Fndc5, Trip10, Vps33a, Akap11, Gch1, Dusp14, Strip2, Psma4, Cldn7, Supv3l1, Miga1, Nprl3, Gabra4, Met, Nags, Erp29, Spsb1, Epb42, Arpc5,
Tmem126b, Spg21, C2cd2l, Zfp248, Snx12, Agbl4, Iqck, Slc6a21, Ankub1, Noxo1, Haus8, Mgat4b, Plk5, Hpse, Ggcx, Septin10, Tifa, Trmt2a, Tomm34, Parg, Slc12a7, Tesk2, Gng2, Taf4, Ints2,
Ripply2, Stom, Phkb, Zfp423, Zdhhc7, D430041D05Rik, Cenpn, Srrm3, Fanca, Daam1, Shcbp1l, Mdn1, Atp6v0a1, Srebf1, Spdye4b, Alg8, Xkr6, Snx30, Ndufs5, Or51d1, Aen, Mapre3, Sec24d, Slc9a2, Bphl,
Taf6l, Dab2, Drosha, Nucb2, Srgap1, Cotl1, Acan, Gin1, Pigm, Ptchd1, Lemd3, Timm17a, Rgs3, Atp5if1, Cog3, Ccdc18, Anxa5, Cgnl1, Desi2, Enpp4, Hsp90ab1, Tipin, Lcat, Wnt11, Top2a,
Cimap3, Snrpd2, Dnal4, Arhgap10, Zscan20, Pex12, Gm28051, Zfr2, Ssu72, Mcts2, Rpe, Ywhah, Ccnb2, Zfp296, Arl10, B3gnt8, Col22a1, Ikbkb, Gorab, Snrpd3, Hoga1, Rps6ka5, Lrrc42, Gemin4, Sigmar1,
4930558K02Rik, Adamts7, Ttf2, Arhgef18, Bbx, Pcsk4, Coa8, Syt8, Cox7a2, Mmd, Urgcp, Cuedc1, Ctr9, Dhodh, Ppp1r16a, Epb41l5, Rnf14, Mrm3, Thnsl2, Sec11a, Wasf1, Gas2, Slc7a5, Rsad1, Dscc1,
Tbc1d10b, Dnal1, B4galt1, Tmem19, Alpk3, Vapb, Unc13d, Zfp672, Rmnd1, Trip13, Xpo6, Mydgf, Crb2, B4galt3, Sarnp, Sirpa, Golt1b, Sez6l2, Rbm18, Majin, Abcb10, Ifna1, Snrpg, Kcnj12, Phb2,
Slc37a2, Ubr7, Cacna2d1, Pbld1, Mesd, Xiap, Bccip, Ak5, Cetn4, Lrriq3, Tcf12, Pik3c2a, Ttll4, Fam124a, Pigq, Slc6a7, Acer2, Pnma8b, Shoc2, Pex7, Yes1, Pcsk1n, Cdk6, Adss1, Lgals1,
Rhoc, Cops4, Dnttip1, Bcas1, Acaa2, Gmpr, Il27ra, Rab18, Zfp566, Ttc21b, Eif3j1, Tspo2, Pdrg1, Sec14l1, 9430015G10Rik, Gtf3c6, Mcm6, Arxes1, Mycbp, Hmg20a, Fxr1, Ezr, Stk33, Sirt6, Taldo1,
Fam151b, Syt3, Galnt10, Mcrip2, Nt5c3, Vhl, Zranb3, Rpl27, Pla2g15, Artn, Tmem230, Ist1, Rcc2, Ltbr, Gpr3, Wdr89, Zkscan5, Far2, Ankle1, Kcnn1, Hdlbp, Cirsr, Adgre5, Dnm2, Efs,
Fabp5, Tbx15, Eif4g2, Mtch1, Eif2b2, Rufy3, Edf1, Ctxnd1, Noa1, Dennd1a, Slc38a6, Spout1, Gjb6, Mri1, Galnt1, Tmem131, Sh3bgrl2, Fscn1, Eif3b, Kdm4c, Parva, Siva1, Tmem178b, Htr6, Taf8,
Atg10, Hnrnpl, Prph, Mtch2, Kcnb1, Fsd1l, Ccnt1, Pgk1, Rubcn, Ostc, Rpl5, Tcf19, Zmym3, Wwox, Git1, Ppp2r2a, Rc3h1, Igsf11, Erbin, Cyp2d22, Hsdl2, Stk31, Sbspon, Plgrkt, Traip,
Uxs1, Zfp709, Birc6, Paox, Samd13, Trpm7, Tirap, Casp7, Dnaja2, Tmem214, Nop9, Dnajc21, Pitpnb, Arhgef2, Rnf149, Rdm1, Aldh9a1, Slc25a29, Cnn3, Rida, Myo1e, Cyp2s1, Smarce1, Ifrd2, Haspin,
Pnkd, Tmem135, Olfm1, Psenen, H2ac7, Ada, Zfp771, Osbpl8, Kcnd2, Srl, Grip1, Thy1, Tmem51, Xpot, Evc, Stag2, Nrip1, Dppa5a, Mrpl58, Cracr2a, Smpd2, Dync1i1, Kcna4, Tarbp2, Ssh2,
Usp4, Rln1, Fas, Calm2, Chst15, Insl6, Tmem208, Pear1, Pycr1, Acat3, Lefty1, Serinc4, Tbc1d25, Ngef, Hdgf, Ybx3, Arl16, Mlf2, Snx18, Apex1, Ripk1, Gorasp2, Fbxl19, Sema3f, Jup,
Fance, Dok5, Fbxl4, Ripk4, Acad10, Pdxk, Cflar, Nipal2, Senp5, Ctdsp1, Ndufaf2, Ephb3, Emg1, Tnfrsf9, Slc35b3, Smpd5, Rbm19, Serpinf2, Prps1, Fbxo7, Wfdc12, Tfap2c, Hspbap1, Ice2, Sugp2,
Ctbs, Raver2, Cep57, Gramd2b, Wdr77, Zfp174, Prickle2, Ptcd1, Cdc37l1, Uchl1, Nrxn3, Rnf32, Mafk, Cgas, Fzd5, Nutf2, Mecp2, Mcemp1, Slc7a4, 1810062G17Rik, Focad, Hspa2, Xbp1, Slc35d1, Fancg,
Kxd1, Ikzf3, Purb, Gcsh, Alyref, Ypel1, Aarsd1, Coro2b, Pax3, Spock1, Rer1, Cdc42se2, Trim39, Ubl5, Vav2, Gse1, Uchl3, Fam187b, Tor1a, Kif3a, Ttc28, Syt2, Lemd1, Ddx59, Ubtd1,
Kdelr3, Lrsam1, Adora2a, Abcf1, Lsm8, Pip5kl1, Pak4, Taf5l, Klhl29, Lgi3, Zfp397, Acer3, Esrp1, Pdk2, Jdp2, Tmbim1, Golgb1, Ppp1r3c, Myo1f, Psme4, Magi1, Jpt2, Spidr, Ero1b, Mdh2,
Fam131b, Saysd1, Bpnt1, Tox4, Sdhb, Sp1, Pigv, Mrpl48, Zswim6, Tnfaip8l1, Cyp21a1, Zfp62, Sgsm3, Polr1h, Hyal2, Rpl6, Trpc4, Lrrc34, Lrfn1, Cyb5r4, Taf1b, Elk3, Slc6a6, Stk17b, Rpap1,
Gins1, Orc4, Oser1, Zranb2, Syt15, Tulp1, Bsg, Ctso, Tcf3, Cyp4x1, Rpl27a, Psmb7, Zbtb21, Serinc5, Ptpn3, Tnfaip1, Lrat, Tsc22d2, Prox1, Fbxo24, Prelid1, Fis1, Selenoi, Ssh1, Txndc11,
Tatdn3, Kat6a, Nynrin, Arf3, Rap1a, Ntmt1, Arpc5l, Pcsk2, Rap1gap, Zfp827, Pkn3, Ptpn1, Pcca, Stk16, Atp6v0d1, Rasd1, Ppp2r1b, Taf7l2, C8g, Cmtm6, Mal, Brox, Snai1, Pcgf1, Ggct,
Gstk1, Ppp4r3b, Tgs1, Khdrbs1, Rnf128, Nsdhl, Dolk, Mastl, Ramac, Bloc1s1, Dock7, Rnf214, Thbs4, Moxd1, Traf5, Fgf10, Or8b52, Tvp23b, Rgs6, Ormdl1, Rdh13, Zbtb24, Faxc, Itm2b, Cad,
Qrich1, Ccdc14, Mrpl32, Smg1, Cpq, Syvn1, Armc9, Crlf3, Capn7, Rad18, Rnf13, Rufy2, Kcns1, Ddx21, Npat, Cyp2r1, Dcaf5, Mast1, Caprin2, Abraxas2, Zfand2a, Rps19, Gm3667, Dnajc7, Chchd2,
Ptpa, Sox11, Cdiptos, Usp25, Ifrd1, Dnajb14, Six4, Tmem169, Kiz, Asb13, Ipo8, Ring1, Crnkl1, Tars1, Oxsm, Kank2, Mast3, Vps39, Gabrb3, Wdr75, Misp3, Cd2ap, Mcm3ap, Lrrc40, Mtg1,
Cacna1s, Irx2, Fam117b, Atp8b2, Lamtor3, Palld, Ckap2l, Xpo4, Nde1, Hbp1, Lamb2, Arg2, Zbtb5, Cry1, P4hb, Ntpcr, Mospd2, Pofut2, Mob3c, Plaat5, Cks1b, Atp1b3, Zwint, Asphd1, Cox5b-ps,
Grina, Lsm5, Ppa1, Nup107, Eepd1, Map6, Garin5a, Ctc1, Kiss1r, Sgk3, Tcaim, Fam222b, Grsf1, Htatip2, Pthlh, Limch1, Kirrel3, Gpd1l, Dhx33, Kdg4, Zfp407, Prn, Scfd1, Vipr2, Kif2a,
Sde2, Rora, Mfsd2a, Sacm1l, Alg9, Arl6ip4, Ippk, Ndufa1, Arhgap39, Rnf217, Rps2, Scrt1, Top1, Nop56, Fgf22, Syn3, Hs6st2, Or6x1, Ufl1, Trmt61a, Saraf, Syt10, Tmem158, Slc68a2, Dcst1,
Lpcat3, Tubb2a, Rgl2, Vkorc1, Rbm48, Lhfpl4, Mrpl9, Zmym5, Mettl3, Pgm2l1, Nphp4, Zdhhc13, Rims1, Slco4c1, Ccpg1, Kifc1, Zfp362, Trim27, Rps12, Fam163b, Ccnjl, Lonp1, Fchsd2, Gltp, Tubd1,
Cryzl2, Cdca4, Kbtbd3, Mettl17, Plekhm1, Cntn5, Prkd2, Pafah1b1, Wwp2, Rprd1a, Sec23ip, Rbmx, Pde3b, Dact3, Hadh, Dmrt2, Gsdme, Tepsin, Ddx46, Nr6a1, Fstl4, Crx, Grb14, Jmjd6, Utp15,
Pip4k2c, Hic1, Rac2, Cemip2, Ccdc167, Fam220a, Tfe3, Rack1, Skida1, Ykt6, Usf3, Trp53rka, Pdxp, Ern1, Pomgnt1, Ergic3, Tmem147, Zfp687, Aplp2, Gm10447, Poglut3, Itpr1, Szt2, Kirrel2, Jph3,
Insl3, Ndc1, Fra10ac1, Atxn1, Ube2c, Mcam, Cby1, Rnpc3, Tmsb4x, Cbarp, Prex1, Raly, Mosmo, Ncoa4, Aldh1a2, Psmc5, Rasa1, Spcs3, Rpl39, Rilpl2, Ncapg2, Nme2, Hacd4, Fmnl3, Slc5a8,
C1ql4, Banp, Marchf3, Zc2hc1c, Sult2b1, Ndrg1, Ltbp4, Pask, Sp3, Slc5a3, Dact2, Hps6, Cep89, Slc12a9, Hoxb13, Mrpl13, Gnpda1, Clta, Hs6st3, Rab1b, Mrfap1, Ephb6, Hint3, Suox, Fbxo41,
Mast2, Myh14, Tspan33, Cdk5rap2, Cenps, Ttc14, Slc38a4, Nek10, Osbp2, Myl6, Pdik1l, Thap7, Tnfaip2, Nxn, Susd4, R3hdm4, Zc3h10, Tmem271rt, Fuz, Zfp711, Tspan15, Snx14, Ndufv3, Baiap2, Tmem94,
Cage1, Rbms2, Fat4, Ndufa10, Ankrd13d, Alpl, Tyro3, Ryk, Exosc1, H2-K1, Zfp280d, Exosc7, Angptl2, Tle6, Tti1, Bhlhe40, Rec8, Pde10a, Adra1b, Gm14569, BC024978, Syndig1, Ube2g2, Setd5, Meis2,
L3mbtl2, Cdk7, Atp8b3, Vti1a, Rps15, Catspere2, Ppp1r12c, Ido2, Eda, Exosc5, Prpf3, Cacnb2, Fblim1, Wfdc13, Msc, Dync2i1, Fbxo34, Pcyox1, Gzf1, Neil2, Tnnt1, Hcrtr1, Psmd12, Zbtb20, Tbcel,
Zfx, Pacc1, Pdia6, Hsd17b7, Anapc13, Rnaseh1, Ptpru, Eps8l2, Zfp9, Gatd3a, Agps, Dnajb2, Kmt2e, Gpc2, Ube2w, Ing5, Coro1b, Prkd1, Sox8, A130057D12Rik, Aste1, Nol9, Elmo2, Tesmin, Suco,
Mgat4a, Sgce, Nxpe3, Cryl1, G6pdx, Stag1, Gramd2a, Pigyl, Phospho1, Ccnq, Tmem131l, Gcc2, Sema3b, Rnf144a, Iglon5, Ighg3, Zfp449, Ncapg, Pcmt1, Get1, Nop53, Rfxap, Tns3, Zfp710, Axin2,
Glp1r, Scn3b, Bod1l, Pold1, Prr14l, Mtmr14, Zfp619, Uqcrc2, Cdr2, Ptpn12, Pik3cd, Zfp384, Pou2f1, Pax4, Idh3g, Rmdn1, Trmo, Cdyl, Dusp16, Cchcr1, Nkx1-1, Ptger3, Unc79, Samhd1, Ska3,
Fbh1, Prkd3, Dhx30, Klhdc4, Etfdh, Mynn, Heatr5a, Pikfyve, Agrn, Ogg1, Dtnb, Eif2b4, Bud23, Ttpal, Ankrd63, Cdk8, Rspry1, Prss36, Rreb1, Mfn2, Traf6, Necab3, Tmem178, Stox1, Atf7ip2,
Swsap1, Serpini1, Stpg4, Nsrp1, Atf1, Serping1, Fgf2, Denr, Dhtkd1, Smad6, Ddx54, Slc39a7, Prkab2, Sf3b6, Taf15, Rps27l, Lin7b, Imp3, Aff2, M6pr, Dsel, Zeb1, Ptpn22, Zfp612, Npdc1,
Emc10, Mcoln1, Cp, Mboat1, Ankrd44, Zfp994, Rplp2, Gys1, 2410002F23Rik, Orc5, Srrt, Park7, Phf6, Tef, Vipr1, Fam168b, Rusf1, Slc35f4, Aunip, Lurap1, Ttc13, Mrtfb, Macrod2, Cenpi, Med17,
Fhdc1, Tulp3, Mtx2, Qpctl, Arrdc3, Map4k3, BC034090, Tmc6, Srrm4, Des, Ptpre, Trmt1l, Prdx5, Gpsm2, H2ac8, Dcp2, Pknox2, Insig2, Odf2l, Sh3bp4, Mettl24, Tlcd3a, Mrps33, Ctnna3, Pkia,
Cdk9, Mknk1, Pou4f1, Tbc1d16, Anapc10, Cct3, Eif6, Rnf19a, Fig4, Ascl4, Esd, Htr7, Gng13, Gnaq, Tiparp, Commd1b, Cckbr, Dusp22, Gngt2, Got1, Adgrl1, Stx17, Hormad2, Nme6, Wnk4,
Eeig2, Pold2, Zfp57, Clcc1, Mad2l1, Adrm1, Sharpin, Ap3b2, Mrpl43, Nr1h2, Hap1, Rassf8, Rex1bd, B3galt1, Ndufb3, E030030I06Rik, Trib2, 4930519P11Rik, Alg12, Cmklr1, Wdr81, Pde8b, Mtg2, Ubap1, Alkbh7,
Hoxa9, Alg6, Tecpr2, Acsl4, Eif1ax, Vmn1r49, Rasgrf2, 6330409D20Rik, Wbp4, Septin2, Foxp4, Gpalpp1, Apbb2, Dop1b, Copz1, Peli3, Prkcq, Eif3h, Epop, Shc1, Rela, Snx6, Cldn23, Zdhhc9, Ube2q1,
Usp17lc, Lhx3, Slc27a2, Ccr10, Mtor, Hras, Pxmp2, Rabgap1, Adprm, Hinfp, Bcap29, Clstn2, Mvb12b, Sf3b4, Slain2, Clxn, Huwe1, Myo18b, Slc39a14, Osbp, Chst9, Ccdc148, Amotl1, Ccdc126, Stim2,
Dstyk, Ints12, Noc2l, Sned1, Slc31a2, Dlx2, Tia1, Ears2, Tmbim6, Rnmt, Wsb1, Ubxn1, Tssk3, Mtmr10, Zfp707, Ccdc50, Ralgapb, Npnt, Fam13b, Peg10, Cux1, Zswim9, Notum, Phc2, Steap2,
Hsd17b4, Pdhb, H2bc21, Uqcrb, Carmil3, Adcy10, Fbxl21, Pde4a, Dennd6b, Spindoc, Gss, Zfp703, Rogdi, Shroom3, Lysmd4, Stk26, Tsen2, Gm10306, Atp8b1, Dnajc8, Ndel1, Atf7ip, Bcl3, Mthfsl, Gstz1,
Bspry, Slc25a43, Csgalnact1, Hrh1, Naa12, Gng8, Galnt17, Dvl3, Rap1gds1, Morn1, Tax1bp1, Mrpl15, Sorcs2, Adcy8, Cramp1, Tmem175, Ddx42, Mars2, Cntln, Cdk16, Dchs1, Tlcd1, U2af2, Septin4, Eif2b1,
Ccdc77, Naa10, Nip7, Gnl3l, Nf1, Traj19, Zfp7, Fam8a1, Cklf, Dlx1, Adad1, Ola1, Ppp1r36, Stard3, Slc3a2, Stx3, Cpxm2, Wwtr1, Mrpl14, Rev3l, Slc37a4, Rnaseh2a, Gla, Inafm2, Exd1,
Stk40, Gm10699, Haus3, Syap1, Vps26b, Gpr174, Neil3, Espl1, Psmb9, Itpr3, Zfp346, Cdip1, Sox5, Adnp, Syk, Sdc4, Chd2, Plau, Afap1l2, Iqsec2, Khdc4, Sema6b, Ppp2r2d, Gna11, Nefl,
Gpatch8, Cacnb1, Ift54, Cc2d1a, Adprh, Fuca1, Il4ra, Ldb2, Tpcn1, Efcc1, Mxi1, Usb1, Adrb2, Sprn, Mob1b, Eif5, Atg5, Mrm1, Arl4c, Mysm1, Erh, Slc35a4, Twf2, Zfp462, Acsl1,
Zbtb38, Usp42, Galr3, Gm16181, Dync2li1, Adam22, Sult1d1, Mrpl57, Mrps5, Pds5a, Snx8, Fam133b, Dock4, Gm29394, Jakmip1, Dlg4, Nipal1, Ets1, Gdpd1, Dapk2, Taz, Phyhipl, Timeless, Gipc1, Cog6,
Ciao1, Itga4, Coro1a, Wdr1, Spsb3, Cnppd1, Wdr4, Cers6, Cbx8, Pls1, Nr3c2, Uaca, Hdac7, Uap1, Epn2, Ctnnbip1, Tsen15, 2210016L21Rik, Ninl, Wdr76, Ptbp3, Dnajc11, Mta1, Arpc3, Sh2b3,
Nqo2, Thap4, Manf, Ercc6l2, Nit1, Drap1, Arl5b, Pcdh8, Dnah14, Ubr2, Pde6a, Cisd3, Tmem59, Jak3, Dus1l, Vta1, Copg1, Mllt3, Trappc2b, St6galnac4, Fam184a, Chn2, Hagh, Slc6a4, Pgf,
Atp5pb, Rhbdf1, Wipf2, Zfp865, Pskh1, Gucd1, Cenpb, Cel, Sbno2, Ercc8, Katnip, Pcdh10, Mettl25b, Pafah1b3, Scrib, Atp6v1a, Dhx9, Ash1l, Sv2a, Cln5, Ift88, Pcnx4, Fbxw9, Pigx, Wfdc3,
Qtgal, Cdc20b, Lmbrd1, Izumo4, Agtr1a, Nabp1, Irf8, Sack1b, Hmcn2, Sox30, Rangap1, Bmp2, Limk2, Nudt17, Rab22a, Flywch2, L3mbtl4, Erich1, Gm9945, Ctps2, Cfap20dc, Card14, Gm28539, Pnpla2, Map7d1,
Greb1l, Ddx43, Ehmt1, Rabl2, Prdm11, Ergic1, Ntsr1, Lgals9, Hnrnpu, Hipk2, Wnt7b, Iqsec1, Gcn1, Sec22a, Ltb4r1, Actr10, Bicdl1, Rcor1, Zdhhc17, Lgals7, Apc, Pigt, Zfp696, Mfhas1, Uap1l1,
Slc11a1, H3c2, Trim28, Nhsl2, Haus4, Pdpk1, Lynx1, Bicd2, Rif1, Myo18a, Cdk2, Srsf9, Samd8, Lims1, Mapkbp1, Qser1, Or8u9, Rab36, Mybbp1a, Tiam1, Ncf1, Kcnh2, Mrps18a, Cebpzos, Nrxn2,
Peg3, Psmd5, Mrps21, Stkld1, Kdm1b, Vps13a, 2700049A03Rik, Mcph1, Ddrgk1, Abtb1, Pon2, Pla2g6, Prrg3, Nf2, Ncapd2, Tubgcp3, Ercc2, Rcc1l, Rplp0, Hk2, Apbb1, Mrps10, Cep63, Serhl, Vcpip1,
Ggnbp1, Vps29, Zfp354c, Ndc80, Cyp8b1, Fndc4, Rps15a, Galk1, Rbm3, Krt42, Pole3, Rimkla, Atat1, Mapk8ip1, Tgtp2, Ndufv1, Hmx2, Wee1, Nudt1, Zfp358, Sephs2, Leg1, Midn, Cd320, Kcnk12,
Lce3b, Taf7, Ino80, Cnnm3, Ehbp1l1, Pithd1, Mical1, Rell1, Acp4, Aspm, Mcf2l, Hdac1, Zng1, Malsu1, Lzic, Poln, Izumo2, Ubxn6, Aip, Pms2, Emc7, Fzd4, Tjp1, Kif24, Tcn2,
Olig2, Twsg1, Btg3, Retreg3, Svop, Zfp105, Arl6, Tmem33, Sh2d3c, Gm12185, Brca2, Rpl35, Fndc3c1, Dnah7a, Tmem119, Mrps7, Igf2r, Uqcrh, H2-Eb2, Pa2g4, Mogs, Atp1a3, Lpcat1, Tpk1, Gng12,
Triobp, Slc37a3, Bace2, Zfp68, Adat1, Msi2, Dclre1a, Me3, Ryr1, Mprip, Rgs4, Mob3b, Tspan17, Ypel3, Bahd1, Rb1, Btbd8, Lmnb1, Padi2, Oasl1, Ccdc149, Polq, Uqcc4, Mrpl51, Spry1,
Kctd18, Wdr44, Zfp385b, Tdpoz2, Mcfd2, Ckb, Llgl1, Nos1, Tubg1, Enkd1, Rnpepl1, Eya2, Ccdc88a, Cdca7, Mrpl40, Coro7, Trim59, Nup58, Cybc1, Arhgef28, Mt1, Actr3b, Ccdc137, Ppp1r9b, Echdc1,
Rbm11, Slc9a5, Dnaaf1, Ahcyl1, Klk8, Tnfrsf19, Serp1, Sgtb, Setd1a, Tango2, Ankrd60, Pnrc2, Rsph3b, Fyttd1, Tbx20, Reck, Mapk11, Tbp, Gm1043, Snapc1, Trp53i13, Hmga1, Kmt5c, Fam114a2, Gmppb,
Macroh2a1, Gm29609, Mdp1, Igfbp3, Fbxw17, Ramacl, Usp49, Rpl15, Speg, Il31, Nudt4, Prdm1, Etfrf1, Copz2, Slc27a3, Tuba4a, Paics, Hcn1, Prkar1b, Mettl2, Luc7l3, Dock10, Limd1, Rpl13a, Vsx2,
4930444P10Rik, Cyb5d2, Hsd17b8, Hsdl1, Sdr39u1, Nsf, Snrnp35, Rab3a, Gins3, Map4k2, Nfkbia, Lrfn5, Polr2a, Sh3gl3, Pias4, Atp12a, Rab39a, Henmt1, Zfp523, Cyp2c55, Cyb561d1, Pigw, Ppp1r13b, Eno2, Phkg1,
Frat2, Prickle4, Usp20, Prr5, Pttg1ip, Nbeal2, Lrp11, Ints13, Or2g25, Dnajc15, Foxc1, S100a6, Bbof1, Opcml, Ap5s1, Popdc1, Kctd20, Paqr7, Mars1, Isca1, Dpf1, Arpc2, Cct4, Glo1, Sh3gl1,
Rab3gap1, Agl, Adat3, Gabbr1, Bnc1, Hdac11, Rock1, Ikzf5, Nsg1, Dhx36, Gprasp3, Smyd2, Prob1, Hoxa10, Nup214, Rita1, Ppp1r2, Iqce, Bzw1, Trafd1, Nvl, Pkd1, Gpr160, Amacr, Gtpbp10,
Cers4, Sdf2, Eloc, Mtfmt, Zfp607b, Rabep2, Zgpat, Dnajb6, Fasn, Gadd45g, Sord, Rab34, Hook3, Ankrd35, C1ql1, Cntnap1, Dyrk4, Rusc2, Mapk8ip3, Nrp2, Arrb1, Vmn1r40, Arf5, Zc3h8, Nelfe,
Cercam, Plce1, Socs2, Efr3a, Ddhd2, Snap29, Mettl27, Satb2, Mrps27, Lyrm9, Ntng2, Ndufaf3, Stard13, Map3k11, Anapc2, Ccdc181, Mfsd2b, Tmem45a, Wwc2, Zfp319, Apoo, Anpep, Lhfpl5, Rasal2, Zfp141,
Tbc1d20, Nckipsd, Cip2a, 2310022A10Rik, Ccdc146, Irs2, Ca10, Cnot4, Psme2, Hpca, Rab37, Asb7, Nudt3, Acox3, Zbtb41, Cd24a, Sec61b, Slirp, Gbp9, Arsa, Nptn, Ppp1r7, Chn1, Rbmxl2, Paqr5,
Asz1, Gm21985, Dda1, Pacsin3, Mmp28, Bud13, Katnal1, Klhl13, Cldn10, Armc7, Pdp1, Casz1, Otud6b, Atp6v0a2, Racgap1, Mtss1, Tmem167b, Tbcc, Angel1, Timp3, Plxdc1, Sars2, Por, Zfp11, Maip1,
Maf, Plaa, Srf, Naglu, Vps35l, Siah2, Ppp1r10, Rnf2, Apool, Rhd, Hscb, Pi4k2b, Plekhf1, Cnbd2, Pip4k2a, Ppp4r4, Pum1, Lrrc8b, Bfsp1, Iqgap1, Atp7b, Nudt16, Snx19, Tbc1d9, Tmem9b,
Mitf, Proser2, Flot1, Vstm2b, Sema3c, 4931422A03Rik, Bri3, Tspo, Nsun7, Plod2, Dync1li2, Rfx2, Rnf126, Ubr1, Gm20390, Prkar2a, Cbx2, Fam216a, Tardbp, Mccc2, Zfp706, Creb3l3, Tshz3, Mief1, Rnf31,
Eml6, H4c1, Arl4d, Dis3l2, Atp5f1b, Slc60a2b, Lrrn1, Ndufc2, Clcn3, Ap1s2, Srcin1, 4933409G03Rik, Tead2, Rnf44, Drc1, Ptk2b, Foxn2, Cmc1, Tmx3, Gltd3, Kcnh1, Eef1a1, Uqcrc1, Camta2, Sfxn3,
Rgs10, Nxph1, Kcnj11, Kiaa1522, Chsy1, Septin3, Prr13, Stradb, Art5, Tram1, Slc20a1, Pgs1, Zc3h11d, Wdr25, Ttyh1, Adgrl3, Vps4a, Etfa, Dctn6, Clint1, Nr2c2, Neu1, Dab2ip, Afg3l1, Prkcz,
Gde1, Tulp4, Polr2l, Zdhhc14, Dennd3, Ppcs, Sdhd, Ntm, Zbtb8os, Mapk6, Ccne2, Vmn1r41, Hfm1, Fgf12, Tent2, Bloc1s6, Spaca1, St13, Nup35, Zfp791, Shank2, Ap5b1, Rnf220, Plod1, Pakap,
Fkbp9, Smc5, Smim33, Txndc9, Dnajc19, Nrip3, Ecel1, Tbata, Alx1, Plin2, Prpf40a, Kmt5a, Plcb2, Drc5, Dnajc17, Cul3, Hs3st2, Pkp4, Soat1, Tceanc, Tmem79, Reg3d, Alkbh3, Usp43, Tusc2,
Copg2, Camkv, Lix1l, Mad1l1, Wscd2, Rars2, Lhcgr, Zdhhc24, Lrfn4, Golm1, Htra3, Tbc1d1, Furin, Kctd9, Nln, Asns, Rexo1, Slc19a1, Dlk2, Gm37240, Il10ra, Psph, Sox21, Slc16a12, Trappc1,
Eif4g1, Arid1a, Bmpr1b, Rapsn, Bag6, Pitx3, Atpaf1, Ddx56, Unc5a, Tmprss11d, Arf1, Grid1, Med16, Rhbdf2, Mrpl17, Ddit4, Rgp1, Col2a1, Mapda, Tfeb, Kbtbd8, Sec14l5, Nomo1, Adcy3, Nos3,
Slco4a1, Hsf2bp, E2f7, Pag1, Gc, Gpn1, Hgs, Rnf39, Arih1, Pus1, Unc50, Zfp628, Dbr1, Stx4a, Nlgn3, Otud1, Mcm7, Cracd, Arfgap2, Dpy30, Vipas39, Adamts20, Pmpca, Atp9a, Il22ra2,
Drc2, Ssna1, Prxl2c, Pacs1, Homer3, Polr3a, Ggta1, Golga1, Atad2, Lmf1, Ap3m2, Kcnq1, Phkg2, Baz1b, Plcl2, Tlcd2, Mapk8, Ncam1, Snx5, Card10, Kif7, Niban1, Dpp3, Pelo, Fam110a,
Ccndbp1, Msl3, Hes1, Mmaa, Cfap410, Ski, Iba57, Paqr8, Ankhd1, Mrpl54, Nanp, Phf14, Supt4a, Tbx1, Ica1, Zfp276, Ccdc57, Ap5m1, Herc2, Sema5a, Slc5a6, Slc16a1, Celf5, Dnajb3, Ankrd52,
Tmem192, Lhfpl2, Egr3, Ndufb9, Arfrp1, Rbm24, Nphs1, Mtx1, Slc36a2, Tbl2, Lins1, Fan1, Adam33, B3gat1, Fam234b, Dhx38, Slc26a5, Smpd4, Rpl18, Slc16a9, Ap5z1, Clca3a2, Atp9b, Angel2, Smpd1,
Vamp5, Ppard, Fbxo25, Grin2b, Rpl26, Zfp184, Myo1d, Cyp46a1, Fhad1, Plxnb1, Atp10d, Rgs19, Dlg3, Sppl2b, Igsf9b, Calr, Sumo3, Grik2, Aida, Mttp, Ckmt1, Hpcal1, Caskin2, Snx33, Rai14,
Fgl2, Wbp11, Acat1, Vma12, Mphosph10, Prrx1, Marveld3, Tbc1d2b, Prr23a1, Snap47, Ccs, Ahsa2, Disp3, Acad11, Psmb2, Scaf4, Atg9a, Dpf2, Celf2, Ebpl, Smdt1, Srp9, Tspan5, Nrk, Brd7,
Fbxo31, Lrch1, Bcl7c, Dram1, Rasa3, Mfng, Slc38a2, Gm17402, Pdlim4, Armc10, Nfia, Ccdc59, Alg5, Usp8, Tapt1, Pabpc4, Col9a3, Cmc2, Tmem18, Errfi1, Vamp3, Cep85, Zfp24, Col1a2, Cept1,
Dbi, Hmgxb3, Spice1, Timm50, Neto1, Synj1, Rnf207, Cyth1, Pcbd2, Per2, Hcfc2, Vti1b, Depdc7, Aldoa, Ikzf2, Sash1, Ccdc40, Maml3, Atp5mf, Pdpn, Slc11a2, Cacnb3, Maneal, Bmper, Pax5,
Abi1, Shf, Recql, Exosc8, Ccdc158, Syne1, Brip1, Large2, Cnep1r1, Aamdc, Lig4, Lrrc56, Gmip, Cript, Odf4, Klhl9, Det1, Ppp1r15b, Selenof, Melk, Bcl2l1, Nfya, Tbccd1, Hcn3, Mrs2,
Gcat, Pwp1, Zscan2, Nog, Nt5m, Rpl21, Tars2, Pole4, Gtf3c3, Tomm7, Ubxn2a, Ccdc138, Cyp1b1, Tep1, Trav23, Ddit4l, Eif4a2, Fbln7, Tent5c, Lrmda, Gm43720, Lmna, Scarf2, Nkiras1, Cep120,
Rpl36a, Slc25a14, Mat2a, Tns2, Zglp1, Shisa4, Eef2kmt, Zcrb1, Rab15, Cdkn1b, Nub1, Gcnt1, Phrf1, Tmed1, Efna2, Josd2, Tbc1d2, Kat6b, Cdkn2a, Slc38a10, Rbl1, Nav3, Thyn1, Pard6g, Ttpa,
Suds3, Eif3k, Ndufaf8, Napepld, Ccdc124, Kcnip4, Dtx2, Zfp961, Id3, H2ac13, Tank, Mavs, Rasal3, Zfp760, Txnip, Slc9a3, Lrrc8c, Net1, Crot, Usp47, Tnpo1, Dock8, Fam76b, Zfp414, Fkbp5,
Tsr1, Kpna6, Rbm12b1, Slc30a2, Coq8a, Ifngr1, Map2k4, Ccdc141, Cracr2b, Prima1, Glrx5, Atp23, Antkmt, Procr, Sra1, Gtf2h5, Tp63, Zfp128, Adamts9, Osgep, Unc13a, Gdf6, Sox7, Gfpt2, Magi3,
Nipsnap1, Ercc5, Cdk17, Btbd2, Ndufa11, Nabp2, D3Ertd751e, Traf3, Slc6a2, Mapre2, Pik3r4, Marveld2, Tmem229b, Icam5, Nfix, Mylip, App, Ecpas, Dtx3, Map1b, Epb41l2, Prrt2, Slc50a1, Rps10, Srd5a1,
H2ab1, Msx1, Map2k7, Kl, Cntnap5b, Pals2, Filip1l, Katna1, Trp53inp1, Cplane2, Mllt10, Acap3, Mast4, Adgra3, Ncaph, Idi1, Tap1, Zdhhc6, Dhrs7, Set, Cdk1, Nectin3, Tmcc2, Mms19, Atp2b4,
Wdr59, Jrkl, Dgka, Dock9, Cdhr4, Ndufv2, Esx1, Stxbp3, Ift52, Cit, Tpm3, Rbm45, Tmem38a, Cttnbp2, Ormdl2, Rcl1, Dnajc9, Cd22, Tgfbrap1, She, Rnf152, Dnai4, Amd1, Slc37a1, Aldh16a1,
Mutyh, Setx, Rictor, Gyg1, Sumf2, Vars2, Ninj1, Vps26a, Pecr, Gas6, Ciao3, Fmo4, St6gal1, Nek9, Gng11, Hibch, Trmt1, Pam, Babam2, Rfx5, Zfpm1, Relt, Gpx4, Jun, Sec31b,
Cgn, Dag1, Smg5, Prune2, Pdzd7, Zc3hav1, Ift80, Fancb, Ighv3-8, Cdyl2, Eya4, Gm26620, Lca5l, Golga7b, Hltf, Cfap57, Dynll1, Polr1a, Znhit3, Trim52, Rassf2, Tom1l2, Icmt, Snx27, Bltp1,
Inava, Senp8, Slc47a1, Snap91, Angpt4, Trip11, Rpgr, Tcea3, Neurog3, Ankrd39, Exoc3, Cntnap5a, S100a10, Prokr2, Ephx4, Zfp945, Mxd3, Sorcs1, Slc44a3, Ptprt, Rflna, Setd6, Neurl1b, Slco3a1, Rpl7a,
Nkx2-1, Vmp1, Septin8, Mier1, Numa1, Thsd4, Ppp2r2c, Cblc, Cr2, Anapc4, Scrg1, Emp2, Manba, Rapgef1, Slc16a6, Extl2, Lama5, Rad51, Atad3a, Azin1, Bdnf, Fat1, Pbx4, Wwp1, Rin3,
Calm1, Phlpp2, Pstk, Bckdhb, Sub1, Hspa5, Ankmy2, Srprb, Dhrs1, Cdca7l, Aurkb, Cspg4b, Vasp, Armh1, Ewsr1, Slc35a3, Coa7, Afdn, Gdpd3, Macir, Stx1b, Zfp777, Ndufs6, Cog2, Abca2,
Ubfd1, Rbp2, Mcrip1, Cnpy2, Cab39l, Pde9a, Gba2, Fos, Mbnl1, Ssc5d, Tgfbr1, Kmt2b, Lsm2, Uimc1, Plpp7, Spi1, L2hgdh, Dst, Tmem217, Il3ra, Matn4, Dhrs11, Nsun2, Reep6, Ints11,
Psmd11, Kcns3, Glg1, Itgb1bp1, Mcoln3, Czib, Bbc3, Sppl3, Smim29, Mapk4, Inpp4b, Mfn1, Pygo2, Fads2, Tyw3, Pcdh15, Farsa, Mtus2, Dgke, Hddc2, C1galt1c1, Cdk2ap1, Rabgap1l, Lipg, Osbpl9,
Arpc1b, Glud1, Sp4, Rpap2, Glis3, Ocrl, Ccer1, Cacna2d2, Dnaja4, Zfp691, Aldh6a1, Ube3c, Coro2a, Gdap1l1, Atp1b1, Def8, Ghr, Tmub1, Ddit3, Axl, Scn2a, Tubb5, Carhsp1, Cog8, Supt7l,
Amer3, Isl1, Chac1, Itga11, Lmbr1l, Wdr54, Gm3411, Med15, Ak8, Sema3d, Mfsd6l, Mks1, Negr1, Klhl12, Abhd3, Hlcs, Prss46, Donson, Mindy3, Lmf2, B9d2, Diaph3, Bbs7, Notch3, Gins2,
Cacna1g, Ruvbl2, 4930447C04Rik, Sdf2l1, Dgkh, Lilrb4a, Mmp16, Castor2, Pabpc1, Hrk, Zfp697, Fam171b, Zfp787, Fbf1, Twf1, Pip5k1c, Sycp3, Akt1s1, Slc9a8, Mier2, Aldh1l2, Kif13a, Eif4enif1, Zfp526, Rnf41,
Dip2c, Etv3, Ngdn, Rhobtb2, Bicc1, Coxfa4, Rnf227, Phf13, Mia3, Dot1l, Tmem203, Cmtr1, Morn2, Caprin1, Praf2, Atp8a2, Vps51, Thoc3, Gm20521, Serpina3n, Gabrb1, Syngr3, Ranbp1, Il1b, Atp6v1g2,
Fbxl12, Zyg11b, Tgfbr3l, Six2, Hnrnph3, Nxph4, Zfp36l2, Ccdc15, Zfp511, Sh3bp1, Pomp, Il9r, Frs3, Fkbp7, Rarg, Senp3, Klhl21, Cimap2, Ccdc51, Pih1d2, Tppp3, Arhgap26, Cysrt1, Arhgef39, Dcxr
